Organism: Homo sapiens
Source: Enrichr library Jensen COMPARTMENTS
Set type: proteins located in a subcellular compartment
Resource: http://compartments.jensenlab.org/

Genes (239):
ADCK2, BMPER, ADAM8, RPL24, NPAT, SLC12A3, PPCS, CLNK, NUCKS1, TUBE1, TNS2, ALOX5AP, SNHG14, NODAL, PTPN4, EPO, RNF217-AS1, HBA1, SLC22A8, PROX1, NOSTRIN, MAPK8IP1, HSA-MIR-877-3P, CALB2, SUCO,
CCL2, MESP2, KIAA1217, CARS2, CFAP97, NF1, MNX1, COL2A1, FGL2, TBX18, SIX3, WDFY2, HSA-MIR-296-5P, IDH2, CD4, OXT, B4GALT5, PAX9, SLC7A11, EPRS1, TKTL1, RPL34, CLCF1, NFIX, CD68,
MESP1, CASP3, REN, NOTCH1, IL10, ADH4, PRRC2A, HCCS, ARHGAP26, FAM3C, CTSK, TFPI, PTF1A, GMFB, BIN3, EDA, FTH1, AOC1, VEGFA, C12orf75, DNTT, PRCD, TMEM54, KNTC1, GSTA3,
POU3F1, PIK3C2A, GALT, IL2, HMOX1, TLR4, TSPAN33, AKR1C1, VSIR, VIPAS39, RDH11, BMP2, KCTD5, DPP4, ICAM1, YOD1, NISCH, TEF, ADAMTSL2, ADAMTS10, IL1B, TRA-TGC7, CTRC, IL6, CXCR4,
NDNF, PTGS2, KLK3, TNF, MLX, TMTC1, ALB, CAT, RCVRN, KNG1, STK10, CXCL8, FGFRL1, UCHL1, NDUFA12, WIPF1, CACNA1F, LCN2, LIG3, IGF1, CDSN, RIT2, FYRD1, SAMHD1, GRM6,
CFAP126, GJD2, HTRA1, SH2D1A, BRD4, PGA4, SNORD118, COL6A1, LIPF, ARG1, HINT2, NOS3, AMH, HSPA1A, B2M, UBC, RCN1, XK, F3, EDNRB, RARG, ROM1, NKX2-6, MPO, NEGR1,
ERRFI1, NDUFS2, RFX6, IL18BP, FGF2, ZBED4, PLK2, SHC4, RTL1, CT83, SERPINB13, SATB2, NNMT, DCXR, CPLANE1, PAX1, EDN2, UNCX, NECTIN1, KANTR, SLC7A4, KCNK6, FBRS, TWIST1, HES6,
CYLC1, CXCL1, EDN1, JMJD6, CEACAM5, ACE, AFP, CWC22, FIG4, SHD, CD6, FAM120A, IVD, PTH, CCPG1, LPIN2, THEM5, ZC3H12D, SLC50A1, ONECUT2, TGFB1, ZNF484, SMUG1, CRP, TCOF1,
YIPF3, SEMA4B, TMBIM4, GALNT3, TNKS, ADAMTS1, ANKRD11, PDXP, PGF, RPS23, TIMP1, ACKR5, F2, CALB1, PGRMC1, PACERR, HSF4, CD34, CTF1, IDH1, SLC22A10, CRIM1, PDE5A, LRRFIP1, LINC-PINT,
ISL2, CXXC5, LAX1, BIN2, PPP6R1, CSTB, BMP7, CD27, GRK4, TFCP2, SIX4, JAML, SPG11, HAVCR1

Gene list: Dendritic spine neck
